# Positive Regulation of Response to Wounding (GO:1903036)

Organism: Homo sapiens
Source: Enrichr library GO Biological Process 2026
Set type: genes annotated to a Gene Ontology biological process
Resource: http://www.geneontology.org/

Genes (34):
MYLK, CNTF, TINCR, REG3A, VTN, CLDN4, CLEC7A, KANK1, OCLN, DSC2, MDK, DUOX1, CLDN1, ITGB1, SCARF1, DMTN, PTN, DUOX2, PTK2, TMEM97, PRKCE, INSL3, HTN3, HTN1, ARFGEF1,
ACTG1, ANXA1, OPN5, CLDN3, HRAS, HBEGF, REG3G, GRN, ADRA2A
